POC1A
Homo sapiens, Enrichr library BioPlex 2017

Set type: proteins that physically interact with the named protein or belong to its complex
Resource: http://bioplex.hms.harvard.edu/

Genes (25):
- SAXO6 (stabilizer of axonemal microtubules 6)
- CCT3 (chaperonin containing TCP1 subunit 3)
- SIAE (sialic acid acetylesterase)
- RASSF8 (Ras association domain family member 8)
- POC1B (POC1 centriolar protein B)
- TCP1 (t-complex 1)
- CORO6 (coronin 6)
- IKZF1 (IKAROS family zinc finger 1)
- CCT7 (chaperonin containing TCP1 subunit 7)
- CCT6A (chaperonin containing TCP1 subunit 6A)
- HSPA8 (heat shock protein family A (Hsp70) member 8)
- CCT2 (chaperonin containing TCP1 subunit 2)
- CORO1A (coronin 1A)
- WASHC3 (WASH complex subunit 3)
- POTEF (POTE ankyrin domain family member F)
- CCT5 (chaperonin containing TCP1 subunit 5)
- SIL1 (SIL1 nucleotide exchange factor)
- IFT57 (intraflagellar transport 57)
- COG6 (component of oligomeric golgi complex 6)
- CCT8 (chaperonin containing TCP1 subunit 8)
- HSPA6 (heat shock protein family A (Hsp70) member 6)
- NELL2 (neural EGFL like 2)
- ZNRD2 (zinc ribbon domain containing 2)
- CCT4 (chaperonin containing TCP1 subunit 4)
- TSKS (testis specific serine kinase substrate)
